# plasma membrane organization

Organism: Danio rerio
Source: Gene Ontology annotations
Aspect: biological process
Evidence codes: IBA biological aspect of ancestor; IEA electronic annotation

A process that is carried out at the cellular level which results in the assembly, arrangement of constituent parts, or disassembly of the plasma membrane.

Genes annotated directly (2):
- otofa (otoferlin a): involved in, IBA
- tlcd2 (TLC domain containing 2): involved in, IBA

Genes annotated directly: involved in, IEA (10):
mtss2b baiap2b baiap2l1a baiap2l1b baiap2a mtss1la mtss1 zgc:158689 baiap2l2a baiap2l2b

Further genes annotated to more specific terms (42):
- adgrg1 (adhesion G protein-coupled receptor G1)
- ano11 (anoctamin 11)
- ano6 (anoctamin 6)
- ano7 (anoctamin 7)
- ano9b (anoctamin 9b)
- atg9b (autophagy related 9B)
- cav1 (caveolin 1)
- cav4a (caveolin 4a)
- cavin4a (caveolae associated protein 4a)
- clptm1l (CLPTM1 like)
- dock1 (dedicator of cytokinesis 1)
- dysf (dysferlin, limb girdle muscular dystrophy 2B (autosomal recessive))
- fnbp1a (formin binding protein 1a)
- myofl (myoferlin like)
- myrf (myelin regulatory factor)
- pacsin1a (protein kinase C and casein kinase substrate in neurons 1a)
- pacsin1b (protein kinase C and casein kinase substrate in neurons 1b)
- pacsin2 (protein kinase C and casein kinase substrate in neurons 2)
- plscr3a (phospholipid scramblase 3a)
- serinc5 (serine incorporator 5)
- si:ch211-51c14.1 (si:ch211-51c14.1)
- si:ch211-71m22.1 (si:ch211-71m22.1)
- si:ch211-71m22.3 (si:ch211-71m22.3)
- si:ch211-71m22.5 (si:ch211-71m22.5)
- si:ch73-170d6.4 (si:ch73-170d6.4)
- si:ch73-206p6.1 (si:ch73-206p6.1)
- si:dkey-62k3.6 (si:dkey-62k3.6)
- snx18a (sorting nexin 18a)
- snx9a (sorting nexin 9a)
- snx9b (sorting nexin 9b)
- stac3 (SH3 and cysteine rich domain 3)
- syt7a (synaptotagmin VIIa)
- syt7b (synaptotagmin VIIb)
- tcap (titin-cap (telethonin))
- tmem41b (transmembrane protein 41B)
- trip10a (thyroid hormone receptor interactor 10a)
- vmp1 (vacuole membrane protein 1)
- xkr6a (XK related 6a)
- xkr6b (XK related 6b)
- xkr8.1 (XK related 8, tandem duplicate 1)
- xkr8.2 (XK related 8, tandem duplicate 2)
- xkr8.4 (XK related 8, tandem duplicate 4)

Identifier: GO:0007009
Synonyms: plasma membrane organisation
Parent terms: is a membrane organization; part of endomembrane system organization
Child terms with annotated genes: plasma membrane repair (4); plasma membrane phospholipid scrambling (21); T-tubule organization (5); myelin maintenance (3); plasma membrane raft organization (3); plasma membrane tubulation (9)
